# heart trabecula morphogenesis (GO:0061384)

Organism: Homo sapiens
Source: miEAA, GO Annotations indirect mature

microRNAs (159):
hsa-let-7a-5p, hsa-let-7b-5p, hsa-let-7c-5p, hsa-let-7d-5p, hsa-let-7e-5p, hsa-let-7f-5p, hsa-let-7g-5p, hsa-let-7i-5p, hsa-miR-1-3p, hsa-miR-101-3p, hsa-miR-103a-3p, hsa-miR-107, hsa-miR-10b-5p, hsa-miR-1236-3p, hsa-miR-1238-3p, hsa-miR-125b-1-3p, hsa-miR-1266-3p, hsa-miR-1277-3p, hsa-miR-128-3p, hsa-miR-129-5p, hsa-miR-1304-3p, hsa-miR-130b-5p, hsa-miR-136-3p, hsa-miR-137-3p, hsa-miR-139-5p,
hsa-miR-144-3p, hsa-miR-146a-5p, hsa-miR-148a-3p, hsa-miR-150-5p, hsa-miR-155-5p, hsa-miR-15a-5p, hsa-miR-15b-5p, hsa-miR-16-5p, hsa-miR-181a-5p, hsa-miR-186-5p, hsa-miR-193b-3p, hsa-miR-193b-5p, hsa-miR-195-5p, hsa-miR-196a-5p, hsa-miR-196b-5p, hsa-miR-198, hsa-miR-200b-3p, hsa-miR-200c-3p, hsa-miR-202-3p, hsa-miR-204-5p, hsa-miR-208a-5p, hsa-miR-208b-5p, hsa-miR-21-5p, hsa-miR-211-5p, hsa-miR-2116-3p,
hsa-miR-216a-3p, hsa-miR-218-5p, hsa-miR-22-3p, hsa-miR-23b-3p, hsa-miR-24-3p, hsa-miR-27a-3p, hsa-miR-27b-3p, hsa-miR-296-5p, hsa-miR-30a-3p, hsa-miR-30a-5p, hsa-miR-30b-5p, hsa-miR-30c-5p, hsa-miR-30d-5p, hsa-miR-30e-5p, hsa-miR-3170, hsa-miR-3177-3p, hsa-miR-3183, hsa-miR-326, hsa-miR-330-3p, hsa-miR-330-5p, hsa-miR-335-3p, hsa-miR-342-3p, hsa-miR-34a-5p, hsa-miR-34b-3p, hsa-miR-34c-5p,
hsa-miR-363-3p, hsa-miR-3667-3p, hsa-miR-3675-3p, hsa-miR-3681-3p, hsa-miR-369-5p, hsa-miR-3690, hsa-miR-382-3p, hsa-miR-3927-5p, hsa-miR-410-3p, hsa-miR-424-5p, hsa-miR-4252, hsa-miR-4284, hsa-miR-4310, hsa-miR-4458, hsa-miR-449a, hsa-miR-4500, hsa-miR-4638-3p, hsa-miR-4667-5p, hsa-miR-4691-5p, hsa-miR-4700-5p, hsa-miR-4713-5p, hsa-miR-4723-3p, hsa-miR-4753-3p, hsa-miR-4755-5p, hsa-miR-4772-3p,
hsa-miR-4793-5p, hsa-miR-483-3p, hsa-miR-497-5p, hsa-miR-5003-5p, hsa-miR-5006-3p, hsa-miR-5088-3p, hsa-miR-513a-5p, hsa-miR-515-5p, hsa-miR-5193, hsa-miR-5196-3p, hsa-miR-519d-5p, hsa-miR-519e-5p, hsa-miR-532-3p, hsa-miR-541-5p, hsa-miR-542-3p, hsa-miR-548ae-3p, hsa-miR-548ah-3p, hsa-miR-548aj-3p, hsa-miR-548am-3p, hsa-miR-548aq-3p, hsa-miR-548j-3p, hsa-miR-548x-3p, hsa-miR-5695, hsa-miR-582-5p, hsa-miR-623,
hsa-miR-627-3p, hsa-miR-637, hsa-miR-6505-5p, hsa-miR-660-3p, hsa-miR-665, hsa-miR-670-3p, hsa-miR-6715a-3p, hsa-miR-6740-5p, hsa-miR-6749-3p, hsa-miR-6761-3p, hsa-miR-6769b-3p, hsa-miR-6780a-3p, hsa-miR-6792-3p, hsa-miR-6794-3p, hsa-miR-6807-5p, hsa-miR-6817-3p, hsa-miR-6838-5p, hsa-miR-6845-3p, hsa-miR-6855-5p, hsa-miR-6873-3p, hsa-miR-6881-3p, hsa-miR-6890-3p, hsa-miR-7110-3p, hsa-miR-7111-3p, hsa-miR-7152-5p,
hsa-miR-7155-5p, hsa-miR-7157-5p, hsa-miR-7977, hsa-miR-8089, hsa-miR-8485, hsa-miR-877-3p, hsa-miR-9-5p, hsa-miR-935, hsa-miR-98-5p
